Disease: SPASTIC PARAPLEGIA, INTELLECTUAL DISABILITY, NYSTAGMUS, AND OBESITY
Species: Homo sapiens
Database: Rat Genome Database disease ontology annotations
Description: An autosomal dominant neurologic disorder characterized by rapid growth in infancy, global developmental delay, spastic paraplegia, variable ophthalmologic defects, and dysmorphic facial features. (OMIM)
Identifier: DOID:9008346
Synonyms: SINO
Parent terms: is a intellectual disability; is a hereditary spastic paraplegia; is a congenital nystagmus; is a obesity
Evidence codes: IAGP association of genotype and phenotype

Genes annotated directly (3):
- GFAP (glial fibrillary acidic protein): IAGP from ClinVar PMID:11138011
- KIDINS220 (kinase D interacting substrate 220): IAGP from ClinVar; IAGP from OMIM; IAGP from ClinVar PMID:17576681; 3 more
- LRBA (LPS responsive beige-like anchor protein): IAGP from ClinVar PMID:25741868
